Relations of Homo sapiens ARL9 in curated interaction databases, through Pathway Commons

ARL9 interacts with CKAP2L (BioGRID) [PMID 33961781].